Organism: Homo sapiens
Source: Harmonizome
gene-cellular compartment co-occurrence scores from text-mining biomedical abstracts

## gamma dna polymerase complex
A DNA polymerase complex consisting of a large subunit, responsible for the catalytic activities, and a small accessory subunit. Functions in the replication and repair of mitochondrial DNA. (Gene Ontology, GO_0005760)
Genes: POLH, HLA-B, POLG

## platelet dense granule membrane
The lipid bilayer surrounding the platelet dense granule. (Gene Ontology, GO_0031088)
Genes: CD63, LAMP2, SELP

## female germline ring canal inner rim
A proteinaceous actin-rich layer of the insect ovarian ring canal that forms subcortically to the outer rim. The electron dense inner rim accumulates after the final mitotic division of each germline syncytia, and contains actin, a phosphotyrosine protein, and a number of cytoskeletal proteins. (Gene Ontology, GO_0035183)
Genes: KLHL2

## cyclin b2-cdk1 complex
A protein complex consisting of cyclin B2 and cyclin-dependent kinase 1 (CDK1). Cyclins are characterized by periodicity in protein abundance throughout the cell cycle. Cyclin-dependent kinases represent a family of serine/threonine protein kinases that become active upon binding to a cyclin regulatory partner. (Gene Ontology, GO_0097126)
Genes: CCNB2, CCNB1, CDK1

## integrin alphad-beta2 complex
An integrin complex that comprises one alphaD subunit and one beta2 subunit. (Gene Ontology, GO_0034690)
Genes: VCAM1, ITGA4, IL5, ITGAL

## dsc e3 ubiquitin ligase complex
An E3 ubiquitin ligase complex localized to the ER and Golgi membrane. In fission yeast comprises Dsc1, 2, 3 and 4. Involved in the processes of fission yeast sre1 (human SREBP) transcriptional activator proteolytic cleavage, the multivesicular body (MVB) pathway, and a post-endoplasmic reticulum pathway for protein catabolism. (Gene Ontology, GO_0044695)
Genes: DSC3

## 1,3-beta-d-glucan synthase complex
A protein complex that catalyzes the transfer of a glucose group from UDP-glucose to a (1->3)-beta-D-glucan chain. (Gene Ontology, GO_0000148)
Genes: FDFT1

## endoplasmic reticulum sec complex
An endoplasmic reticulum membrane-associated complex involved in the translocation of proteins that are targeted to the ER. In yeast, this complex consists of two subcomplexes, namely, the Sec61 complex and the Sec62/Sec63 complex. (Gene Ontology, GO_0031205)
Genes: SEC62, SEC63, SEC61A1

## pleated septate junction
A septate junction in which regular arrays of electron-dense septae span the intermembrane space. (Gene Ontology, GO_0005919)
Genes: CNTNAP1

## outer endospore membrane
The outer membrane around a bacterial endospore, located between the endospore cortex and endospore coat. (Gene Ontology, GO_0043594)
Genes: LYZ

## mitochondrial respiratory chain supercomplex
A set of respiratory enzyme complexes of the mitochondrial inner membrane (including, for example, Complex II, Complex III, Complex IV, or F1-F0 ATPase) arranged to form a large supercomplex. (Gene Ontology, GO_0097249)
Genes: AOX1, BCS1L, NDUFA1, TAFAZZIN, STOM, SOD2

## uropod membrane
The portion of the plasma membrane surrounding a uropod. (Gene Ontology, GO_0031259)
Genes: CXCL12, HSP90AA1, TF

## plastid pyruvate dehydrogenase complex
Complex that carries out the oxidative decarboxylation of pyruvate to form acetyl-CoA; comprises subunits possessing three catalytic activities: pyruvate dehydrogenase (E1), dihydrolipoamide S-acetyltransferase (E2), and dihydrolipoamide dehydrogenase (E3). This complex is found in plant plastids and is distinct from the one found in mitochondria. (Gene Ontology, GO_0010240)
Genes: FASN, GUSB

## rab-protein geranylgeranyltransferase complex
A heterodimeric enzyme complex, which in mammals is composed of an alpha and a beta subunit, and which associates with an accessory protein Rep (Rab escort protein). Catalyzes of the transfer of a geranyl-geranyl group from geranylgeranyl pyrophosphate to a Rab protein. (Gene Ontology, GO_0005968)
Genes: CHM

## female germline ring canal
An intercellular bridge that connects the germline cells of a female cyst. (Gene Ontology, GO_0035324)
Genes: KLHL2, CUL3, ANLN, FLNB, FLNC, FLNA

## interleukin-12 receptor complex
A protein complex that binds interleukin-12; comprises a beta1 and a beta2 subunit. (Gene Ontology, GO_0042022)
Genes: IL12RB1, CALD1

## ciliary neurotrophic factor receptor complex
A protein complex that acts as a receptor for the cytokine ciliary neurotrophic factor (CNTF). In humans the receptor complex is a hexamer composed of two molecules each of CNTF and CNTFR and one molecule each of gp130 and LIFR. (Gene Ontology, GO_0070110)
Genes: CNTFR, CNTF, STAT3

## macrophage migration inhibitory factor receptor complex
A protein complex that binds macrophage migration inhibitory factor. Comprises CD74 and CD44 cell surface proteins. (Gene Ontology, GO_0035692)
Genes: CD74, MIF

## semaphorin receptor complex
A stable binary complex of a neurophilin and a plexin, together forming a functional semaphorin receptor. (Gene Ontology, GO_0002116)
Genes: NRP1, SEMA3A

## oncostatin-m receptor complex
A heterodimeric receptor for the cytokine oncostatin-M (OSM). In humans the receptor complex is made up of the gene products gp130 and OSMR-beta. (Gene Ontology, GO_0005900)
Genes: OSMR, LIFR, OSM

## interleukin4-interleukin-4 receptor complex
A protein complex that is formed by the association of a heterodimeric interleukin-4 receptor complex with an interleukin-4 molecule. (Gene Ontology, GO_0070450)
Genes: IL4

## interferon regulatory factor 3-interferon regulatory factor 7 complex
An interferon regulatory factor complex that consists of a heterodimer of interferon regulatory factor 3 and interferon regulatory factor 7. (Gene Ontology, GO_0097075)
Genes: MAP3K8, IRF7, SP100, IRF3

## interferon regulatory factor 3 complex
An interferon regulatory factor complex that consists of a homodimer of interferon regulatory factor 3. (Gene Ontology, GO_0097072)
Genes: TBK1, IFNB1, IRF3, ATF6

## interleukin-3 receptor complex
A protein complex that binds interleukin-3; comprises an alpha and a beta subunit. The alpha chain is specific to the interleukin-3 receptor, whereas the beta chain is shared with the receptors for granulocyte-macrophage colony-stimulating factor and interleukin-5. (Gene Ontology, GO_0005894)
Genes: IL3, BACE2, DYNC1I2, CSF2, MPL

## chromoplast membrane
Either of the lipid bilayers that surround a chromoplast and form the chromoplast envelope. (Gene Ontology, GO_0046862)
Genes: GGPS1, ATP5PO, YME1L1, CRYZ, DECR1, PLA2G1B

## astrocyte end-foot
Terminal process of astrocyte abutting non-neuronal surfaces in the brain. (Gene Ontology, GO_0097450)
Genes: AQP4, KCNJ10, DAG1, GLUL, JAK2, GFAP

## erbb4-egfr complex
A heterodimeric complex between the tyrosine kinase receptors ERBB4 (also called HER4) and epidermal growth factor receptor (EGFR/ERBB1). (Gene Ontology, GO_0038139)
Genes: USP8, ERBB4, CBL, PTGS2, EGFR, SRC

## terminal cisterna
The portion of sarcoplasmic reticulum devoted to calcium ion storage and calcium ion release. (Gene Ontology, GO_0014802)
Genes: CASQ1, CASQ2, CACNA1S, PVALB, NPPA, DNAH8

## aleurone grain membrane
The lipid bilayer surrounding an aleurone grain. (Gene Ontology, GO_0032578)
Genes: SMR3B, RNASEH2A, SERPINA4, RICTOR, ACP3, CAT

## urease complex
A multiprotein nickel-containing complex that possesses urease activity (catalysis of the hydrolysis of urea to ammonia and carbon dioxide). (Gene Ontology, GO_0035550)
Genes: HAL, NASP, PCSK6, ATP12A, ATP4A


Collection: COMPARTMENTS Text-mining Protein Localization Evidence Scores
